GO term: oxidative RNA demethylation
Species: Sus scrofa
Database: Gene Ontology annotations
Description: The removal of the methyl group from one or more nucleotides within an RNA molecule involving oxidation (i.e. electron loss) of one or more atoms.
Identifier: GO:0035513
Parent terms: is a RNA modification; is a oxidative demethylation
Aspect: biological process
Evidence codes: IBA biological aspect of ancestor; IEA electronic annotation

Genes annotated directly (3):
- ALKBH1 (alkB homolog 1, histone H2A dioxygenase): involved in, IBA; IEA
- ALKBH7 (alkB homolog 7): involved in, IEA
- JMJD6 (jumonji domain containing 6, arginine demethylase and lysine hydroxylase): involved in, IEA
